# PMC8441843-mmc6.xlsx-Up-regulated In tumors-Gene Names

Organism: Homo sapiens
Source: Enrichr library Rummagene signatures
Set type: gene sets mined from supplementary tables of open-access papers
Resource: https://rummagene.com/

Labelled up (654):
TIA1 BOP1 SSR1 BAIAP2L1 SAE1 ORC3 EFEMP1 RCC2 NME1 OAS2 MMP7 PAK1IP1 GRB7 GPX7 DKC1 CSE1L SRM G6PD SMARCC1 NGDN RRP12 ORC2 ARFGAP1 MED17 PAM16
GTF3C4 GRHL2 PTK7 URB1 TOP2A PABPC4 MYH10 GAR1 CBFB KNTC1 CAD SULF1 SERPINB8 HAT1 SERPINE2 PSG3 PLOD2 CLIC1 PAICS PADI4 DIAPH1 LYAR NCAPD2 FBL DNTTIP2
GART MCM2 FSCN1 PYHIN1 SSB SLC3A2 S100A8 NCF2 RRS1 WDFY1 LSP1 MAD2L1 SULT2B1 TCIRG1 SLC12A2 ICAM1 IARS1 HDGF SLC7A5 MYO1B RNMT CTHRC1 POF1B TRIM16 PRG3
NLE1 RBM26 P3H1 AMPD3 PSG7 POLE3 WDR46 POLR2H FHL2 FKBP10 RBM28 IQGAP3 GSTCD ERO1A PSME3IP1 COL5A2 PSAT1 NME1-NME2 CHD4 OGFR RPS23 EIF4G1 CYBB VDAC1 ARL5B
TOMM34 MTHFD1L IGFBP7 INPP5D NDC1 PFKFB3 SRP14 XRN2 BPI WDR12 STAT1 NPM1 MET MMP1 WAPL RRM1 CA13 FCN2 LAMP1 SH3BP4 GTF2F1 THOP1 NUCLEOLIN PLIN2 TMEM63A
RPL35A NNMT GALNT6 WDR3 TRMT10C PTBP3 BUD31 PUM3 FKBP4 LCN2 MSMO1 BYSL ILF3 MGME1 RDH10 UXT DCAF13 RETN UBE2C HK3 RANBP2 RPS14 P3H4 TFRC TCEA1
METTL1 PRPF3 PGD TBL3 RTKN ADNP ABCE1 NHP2 RB1 CCNK POLR1E TACC3 PHF6 DNAJC2 CEBPZ SH3PXD2B DDX21 TRIM29 TOP1 FAT1 OSBPL8 LUC7L3 TMEM214 CPXM1 TK1
CTSG KYNU SPINT2 CBX5 FTSJ3 ORC5 DR1 RECQL UTP15 MUC13 CAPRIN1 PRIM1 TMED3 EEF1E1 KIFC1 DDX18 BTF3 NUP54 SRFBP1 EIF2S2 PTRH2 NME2 DCTD PPA1 EEF1G
GBP5 TMEM147 CRISP3 LPCAT1 PLBD1 SLC1A5 POGLUT2 PWP2 RPS20 GLCE EVPL LTBP1 TAGLN2 INTS13 ANP32B PRTN3 DNAJC10 PUS1 SRP9 MCM4 RPS6 ITGB2 IKBIP RBM19 MCM7
PYCR2 DHCR7 FTL SERPINB5 NSDHL PKP3 RRP1 FNDC3B RANGAP1 FASN ANLN PPAN-P2RY11 RFC5 PPAN DNAJA1 UBA2 DHX33 HNRNPK RPS7 CDC27 POSTN CEACAM6 ASNS PSG1 OCIAD2
PSG8 NBEAL2 NAT10 GTPBP4 CTSH BCLAF1 POLR1B MPO ARID3A TXLNA B4GALT7 MIPEP SLC38A10 PTDSS1 RPL17 TRIM16L HKDC1 KRR1 SF3B4 PARN NOC4L IRS2 S100A11 RCN1 CYB5B
LTF RPS4X RPS11 FERMT1 NT5DC2 IPO4 MX2 TIGAR NCBP2 NSUN2 DRG1 BRAT1 FKBP9 HSPH1 PRKDC PLOD1 FASTKD4 MCM3 MMP12 ARPC1B ARHGDIB STAT2 LIMD2 TRMT1 WDR33
LAMP2 MCM5 RNASE2 U2SURP SND1 SLC5A1 NQO1 CERS6 GALNT4 GPRC5A RPL23 EIF4B NUDCD1 LARP1 RPL18 TMCO1 RNF114 SSR3 TMA7B SFRP4 MAK16 RPL24 WDHD1 RRM2 TRIP13
ELOVL5 XPO4 POLD1 EPX SPARC RBM25 HSP90AB1 POLR1C HM13 SLC15A4 UCHL3 ENG DDX24 ACSL4 RPL5 BZW2 MMP8 RFC4 DNMT1 MMP2 SLC7A1 TTYH3 PES1 PRMT1 S100A9
RBMX RPS2 MRTO4 NOP10 RPL31 LSM6 DDX5 UBAP2 EXOSC7 HAPLN3 GGH NCF4 NASP THOC3 RFTN1 CSTF3 IDO1 PSMG2 FEN1 MGAT5 RCL1 CTNNBL1 LIG1 XPO5 PRMT3
ALDOB PSG4 THEM6 PPP1R10 P4HA2 RPP38 FKBP11 NOB1 CEACAM7 SLC2A1 CAMP OAS3 GALNT2 FHL3 LAMB3 HSP90AB3P NUDC RTF2 DIMT1 CYBA MED16 PSME3 LRRC15 PTMA NAA50
NUP153 NOP58 KIF4A TXNDC12 STX3 WDR4 NCBP2L COL12A1 YTHDF2 NOC2L CBX3 PSTPIP2 UTP3 PML NOP9 NOP14 NOLC1 CHEK2 FUT8 ATF7IP NLN CYP2S1 LAMA3 THRAP3 SYNCRIP
PLS3 NME2P1 CNN2 TRMT6 YBX1 RPS19 DEK SRPRB RPS9 NUP50 DPEP1 GNL2 UTP4 BRIX1 NUFIP2 PDCD11 DDX27 OLFM4 IMPDH2 SCARB1 LMCD1 SOD2 OGFOD1 MORF4L1 HSPA14
SUMO2 NCAPH CDK7 PGM3 NOL6 NCBP1 P4HB CYRIB SQLE FBLN2 KRT18 BZW1 TYMP WDR36 CPSF1 UHRF1 LYN DPY19L1 PNO1 MYBBP1A MNDA GRPEL1 NSA2 DMBT1 CEMIP2
LAD1 PROM1 SMC4 SNRPA PCNA THBS2 ZNF706 UTP25 HMGB3 LRRC59 MMP9 ZMYM2 DDX47 MYO1F FDFT1 EBNA1BP2 WDR43 PTPN12 LTBP2 NKRF RPS28 PPM1G PRPF4 C1GALT1C1 SAFB
UBAP2L MORF4L2 U2AF2 KPNA2 VCAN PRPF40A PRIM2 SHMT2 PLPP2 GPX8 MMP14 RPIA RPL37 PLBD2 IMPDH1 ALOX5 ZMYND8 PLAUR RSL1D1 FCN1 SORD RAN NIP7 NAMPT UTP20
CWC15 ITGA11 FCER1G WDR75 RANBP1 HMGA1 IL4I1 GLRX3 ITGAX LMO7 CDK12 RNASE3 PLSCR1 PYCR1 SMC2 PLOD3 MKI67 NCEH1 AGTRAP RPP40 PSMG1 GTF2E2 LAMC2 HEATR1 CEACAM5
FOXA2 TRIM28 SNRPD2 THOC2 RPL38 HMGCS1 GNL3 FAP NAA15 MYH9 LYZ NTMT1 DHCR24 LCP1 NOC3L GLUL MLKL APMAP MX1 TPM4 MOSPD2 SLC25A32 RPS5 KIF11 NOL7
CLPX CTCF TRAP1 COL5A1 DTX3L ZC3H15 CTSB RRP9 PDCD2L NOP2 SERPINH1 CARHSP1 ELANE SPOUT1 CFDP1 MCM6 SCD HMGN1 FMNL1 POLR1F DOK3 DDX54 RPS24 RNF213 TIMP1
RPL32 PSME4 ANKRD22 EMG1 PSG6 CDV3 GCA ADAR TMA7 KIF4B ITGAM ERCC6L PTBP1 HNRNPA0 SETX CTSK PUS7 XPOT FOXK1 SUPT16H SLC16A3 UTP6 RBBP6 DDX52 ZC3H18
GRWD1 CEACAM1 NOL11 COLGALT1 WDR74 POC1B-GALNT4 RRP1B TACSTD2 MSI2 GTF2F2 LOXL2 P4HA1 P3H3 CASP2 NT5C2 PSG9 CAPG PNP CDK1 GMPS CHI3L1 DDX50 TSR1 CRTAP HELLS
SRPRA SERPINB1 CCN2 DDX10

Study: PMC8441843
